GO term: calcitonin receptor binding
Species: Xenopus tropicalis
Database: Gene Ontology annotations
Description: Binding to a calcitonin receptor.
Identifier: GO:0031716
Parent terms: is a G protein-coupled receptor binding
Aspect: molecular function
Evidence codes: IBA biological aspect of ancestor

Genes annotated directly (1):
- calcb (calcitonin-related polypeptide beta): enables, IBA
